tolerance induction in gut-associated lymphoid tissue
Mus musculus, Gene Ontology annotations

Tolerance induction taking place in the gut-associated lymphoid tissue (GALT).

Identifier: GO:0002394
Synonyms: tolerance induction in GALT
Parent terms: is a immune response in gut-associated lymphoid tissue; is a tolerance induction in mucosal-associated lymphoid tissue
Aspect: biological process
Evidence codes: IDA direct assay

Genes annotated directly (3):
- Prdm16 (PR domain containing 16): involved in, IDA PMID:40228524
- Rorc (RAR-related orphan receptor gamma): involved in, IDA PMID:35831503; IDA PMID:36070798; IDA PMID:36071167; IDA PMID:36071169; 3 more
- Zbtb46 (zinc finger and BTB domain containing 46): involved in, IDA PMID:35831503
